Organism: Mus musculus
Source: miEAA, miRTarBase mature

microRNAs (9):
mmu-miR-1195, mmu-miR-129-5p, mmu-miR-3082-5p, mmu-miR-3089-5p, mmu-miR-5113, mmu-miR-665-3p, mmu-miR-759, mmu-miR-804, mmu-miR-877-5p

microRNA set: Mrpl17
